Gene class: Elevated expression in Spermatogenic cell types (cell type group) (part 6 of 6)
Species: Homo sapiens
Database: Human Protein Atlas

Genes, continued:
- TBC1D3B: (cell type enriched, 14.9 nCPM)
- TBC1D3C: (cell type enriched, 2.1 nCPM)
- TBL2: (cell type enriched, 764.0 nCPM)
- TBL3 (transducin beta like 3): (group enriched, 123.5 nCPM)
- TBP: (cell type enriched, 152.5 nCPM)
- TBPL1: (cell type enhanced, 1117.5 nCPM)
- TBR1: (cell type enriched, 58.7 nCPM)
- TBX1: (group enriched, 440.1 nCPM)
- TBX4: (group enriched, 28.5 nCPM)
- TCEA2: (cell type enhanced, 259.5 nCPM)
- TCF3: (cell type enhanced, 119.2 nCPM)
- TCFL5: (cell type enhanced, 82.6 nCPM)
- TCHH: (cell type enhanced, 43.8 nCPM)
- TCP1: (cell type enhanced, 1013.5 nCPM)
- TCP10L (t-complex 10 like): (cell type enhanced, 30.9 nCPM)
- TCP11: (cell type enriched, 11780.0 nCPM)
- TDP1: (cell type enhanced, 165.8 nCPM)
- TDRD1: (group enriched, 53.7 nCPM)
- TDRD10: (cell type enriched, 331.7 nCPM)
- TDRD12: (cell type enhanced, 107.1 nCPM)
- TDRD15: (group enriched, 39.9 nCPM)
- TDRD5: (cell type enhanced, 72.0 nCPM)
- TDRD6: (cell type enriched, 248.4 nCPM)
- TDRD9: (cell type enhanced, 131.1 nCPM)
- TDRKH: (cell type enhanced, 112.3 nCPM)
- TEAD2: (cell type enhanced, 85.0 nCPM)
- TECR: (cell type enhanced, 1461.5 nCPM)
- TEDC2: (cell type enhanced, 49.5 nCPM)
- TEKT1: (group enriched, 455.1 nCPM)
- TEKT2: (group enriched, 567.2 nCPM)
- TEKT3: (cell type enriched, 574.9 nCPM)
- TEKT4: (group enriched, 172.3 nCPM)
- TEKT5: (cell type enriched, 772.3 nCPM)
- TEKTIP1: (cell type enriched, 788.7 nCPM)
- TEKTL1: (cell type enriched, 184.6 nCPM)
- TENT5C: (group enriched, 2755.6 nCPM)
- TENT5D: (cell type enriched, 30.0 nCPM)
- TERB1: (cell type enriched, 369.8 nCPM)
- TERB2: (cell type enriched, 243.9 nCPM)
- TERT: (cell type enhanced, 11.8 nCPM)
- TESC: (cell type enhanced, 561.8 nCPM)
- TESMIN: (cell type enhanced, 247.0 nCPM)
- TEX101: (cell type enriched, 1013.1 nCPM)
- TEX11: (group enriched, 181.5 nCPM)
- TEX12: (cell type enriched, 4.3 nCPM)
- TEX13A: (cell type enriched, 226.3 nCPM)
- TEX13C: (cell type enriched, 10.5 nCPM)
- TEX15: (cell type enriched, 420.2 nCPM)
- TEX19: (cell type enriched, 404.5 nCPM)
- TEX22: (cell type enriched, 970.7 nCPM)
- TEX26: (cell type enriched, 2861.3 nCPM)
- TEX264 (testis expressed 264, ER-phagy receptor): (cell type enhanced, 358.7 nCPM)
- TEX29: (cell type enriched, 1108.0 nCPM)
- TEX30: (cell type enhanced, 979.3 nCPM)
- TEX35: (cell type enriched, 3259.1 nCPM)
- TEX36: (cell type enriched, 631.4 nCPM)
- TEX38: (cell type enriched, 8497.0 nCPM)
- TEX44: (cell type enriched, 5983.0 nCPM)
- TEX46: (cell type enriched, 3550.6 nCPM)
- TEX47: (cell type enriched, 177.0 nCPM)
- TEX48 (testis expressed 48): (cell type enriched, 1354.1 nCPM)
- TEX50: (cell type enriched, 259.6 nCPM)
- TEX51: (cell type enriched, 494.4 nCPM)
- TEX52: (cell type enriched, 269.4 nCPM)
- TEX53: (cell type enriched, 4475.2 nCPM)
- TEX54: (group enriched, 54.1 nCPM)
- TEX55: (cell type enriched, 670.2 nCPM)
- TFAM: (cell type enriched, 1338.0 nCPM)
- TFB1M: (cell type enhanced, 235.5 nCPM)
- TFDP2: (cell type enhanced, 1042.2 nCPM)
- TFDP3: (cell type enriched, 31.3 nCPM)
- TFIP11: (cell type enhanced, 107.2 nCPM)
- TGFB3: (cell type enhanced, 72.4 nCPM)
- TGIF2LX: (cell type enriched, 62.6 nCPM)
- TGIF2LY: (cell type enriched, 20.9 nCPM)
- TGM4: (group enriched, 11.8 nCPM)
- TGM7: (group enriched, 88.8 nCPM)
- THAP10: (cell type enhanced, 27.4 nCPM)
- THAP2: (cell type enhanced, 93.6 nCPM)
- THAP5: (cell type enriched, 114.8 nCPM)
- THAP6: (cell type enhanced, 175.1 nCPM)
- THAP7 (THAP domain containing 7): (cell type enhanced, 206.2 nCPM)
- THAP9: (cell type enhanced, 81.2 nCPM)
- THBS3: (cell type enriched, 1592.2 nCPM)
- THG1L: (cell type enhanced, 91.5 nCPM)
- THOC3: (cell type enhanced, 106.0 nCPM)
- THOC5: (cell type enhanced, 215.0 nCPM)
- THPO: (cell type enhanced, 8.5 nCPM)
- THUMPD3 (THUMP domain 3 tRNA guanosine methyltransferase): (cell type enhanced, 391.8 nCPM)
- TIAM2: (cell type enhanced, 479.3 nCPM)
- TIFAB: (group enriched, 16.0 nCPM)
- TIGD3: (cell type enriched, 42.9 nCPM)
- TIGD4: (cell type enhanced, 115.5 nCPM)
- TIMD4 (T cell immunoglobulin and mucin domain containing 4): (cell type enriched, 2823.6 nCPM)
- TIMM10: (cell type enhanced, 389.4 nCPM)
- TIMM10B: (cell type enhanced, 5.2 nCPM)
- TIMM23: (cell type enhanced, 236.1 nCPM)
- TIMM29: (cell type enhanced, 124.3 nCPM)
- TIMM50 (translocase of inner mitochondrial membrane 50): (cell type enriched, 1046.5 nCPM)
- TIMP2: (cell type enhanced, 684.1 nCPM)
- TINF2: (cell type enhanced, 14.5 nCPM)
- TIPE1: (cell type enriched, 1467.0 nCPM)
- TIPE3: (cell type enhanced, 168.5 nCPM)
- TIPIN: (cell type enhanced, 153.9 nCPM)
- TJP3: (cell type enhanced, 404.4 nCPM)
- TKTL1: (group enriched, 678.2 nCPM)
- TKTL2: (cell type enriched, 400.9 nCPM)
- TLCD3B: (group enriched, 190.6 nCPM)
- TLCD4 (TLC domain containing 4): (cell type enhanced, 18.3 nCPM)
- TLE4: (cell type enhanced, 2003.5 nCPM)
- TLR3: (cell type enhanced, 101.7 nCPM)
- TLX2 (T cell leukemia homeobox 2): (group enriched, 9.8 nCPM)
- TMA16: (cell type enhanced, 252.1 nCPM)
- TMBIM4: (cell type enhanced, 806.4 nCPM)
- TMBIM6: (cell type enhanced, 3972.8 nCPM)
- TMC7: (cell type enhanced, 233.5 nCPM)
- TMCO2: (cell type enriched, 3034.7 nCPM)
- TMCO5A: (cell type enriched, 6178.1 nCPM)
- TMDD1: (cell type enhanced, 32.8 nCPM)
- TMEM102: (cell type enhanced, 1.5 nCPM)
- TMEM120A: (cell type enriched, 1752.4 nCPM)
- TMEM121B: (cell type enhanced, 14.9 nCPM)
- TMEM126A: (cell type enhanced, 296.8 nCPM)
- TMEM132B: (group enriched, 164.4 nCPM)
- TMEM132E: (cell type enhanced, 10.7 nCPM)
- TMEM145: (cell type enhanced, 24.4 nCPM)
- TMEM147: (cell type enhanced, 560.5 nCPM)
- TMEM150A: (group enriched, 192.1 nCPM)
- TMEM160: (cell type enhanced, 433.1 nCPM)
- TMEM17: (cell type enhanced, 39.8 nCPM)
- TMEM170A: (cell type enriched, 18.5 nCPM)
- TMEM182: (cell type enhanced, 117.9 nCPM)
- TMEM183A: (cell type enhanced, 117.1 nCPM)
- TMEM186: (cell type enriched, 190.0 nCPM)
- TMEM190: (group enriched, 793.5 nCPM)
- TMEM191B: (cell type enriched, 171.0 nCPM)
- TMEM191C: (cell type enriched, 1294.6 nCPM)
- TMEM202: (cell type enriched, 150.0 nCPM)
- TMEM205: (cell type enriched, 459.2 nCPM)
- TMEM209: (cell type enhanced, 86.3 nCPM)
- TMEM210: (cell type enriched, 2538.9 nCPM)
- TMEM215: (group enriched, 574.8 nCPM)
- TMEM219: (cell type enhanced, 831.4 nCPM)
- TMEM222: (cell type enhanced, 137.6 nCPM)
- TMEM225: (cell type enriched, 234.4 nCPM)
- TMEM225B: (cell type enriched, 1154.0 nCPM)
- TMEM234: (cell type enhanced, 86.1 nCPM)
- TMEM239: (cell type enriched, 183.2 nCPM)
- TMEM247 (transmembrane protein 247): (cell type enriched, 448.3 nCPM)
- TMEM269: (cell type enriched, 122.1 nCPM)
- TMEM270: (cell type enriched, 1090.5 nCPM)
- TMEM272 (transmembrane protein 272): (group enriched, 10.6 nCPM)
- TMEM275: (cell type enriched, 174.8 nCPM)
- TMEM31: (cell type enriched, 6304.2 nCPM)
- TMEM38B: (group enriched, 834.8 nCPM)
- TMEM45A: (cell type enhanced, 223.0 nCPM)
- TMEM50B: (cell type enhanced, 146.7 nCPM)
- TMEM52: (cell type enhanced, 49.8 nCPM)
- TMEM53: (cell type enriched, 1699.8 nCPM)
- TMEM72: (group enriched, 57.9 nCPM)
- TMEM80: (cell type enhanced, 66.9 nCPM)
- TMEM81: (group enriched, 14.7 nCPM)
- TMEM86A: (cell type enhanced, 20.1 nCPM)
- TMEM89 (transmembrane protein 89): (cell type enriched, 312.5 nCPM)
- TMEM9: (cell type enhanced, 212.7 nCPM)
- TMEM91 (transmembrane protein 91): (group enriched, 720.6 nCPM)
- TMEM95 (transmembrane protein 95): (cell type enriched, 4.3 nCPM)
- TMF1: (cell type enhanced, 891.4 nCPM)
- TMIGD3: (group enriched, 478.0 nCPM)
- TMPRSS12: (cell type enriched, 271.1 nCPM)
- TMPRSS6: (group enriched, 246.6 nCPM)
- TMPRSS7: (cell type enhanced, 18.3 nCPM)
- TMPRSS9: (cell type enhanced, 116.0 nCPM)
- TMX4: (cell type enriched, 2315.9 nCPM)
- TNFAIP6: (cell type enhanced, 567.8 nCPM)
- TNIP3 (TNFAIP3 interacting protein 3): (cell type enhanced, 92.0 nCPM)
- TNNI3: (group enriched, 367.6 nCPM)
- TNP1: (cell type enriched, 175963.3 nCPM)
- TNP2: (cell type enriched, 1316.3 nCPM)
- TOE1: (cell type enhanced, 78.2 nCPM)
- TOLLIP: (cell type enhanced, 828.1 nCPM)
- TOM1L1: (cell type enhanced, 310.3 nCPM)
- TOMM20L: (cell type enriched, 133.0 nCPM)
- TOMM5: (cell type enhanced, 156.8 nCPM)
- TOP2A: (cell type enhanced, 818.4 nCPM)
- TOPAZ1: (cell type enriched, 217.1 nCPM)
- TOR1AIP1: (cell type enhanced, 386.9 nCPM)
- TOR2A: (cell type enhanced, 82.9 nCPM)
- TP53I11: (cell type enriched, 958.0 nCPM)
- TP53I13: (cell type enhanced, 33.7 nCPM)
- TP53INP2: (cell type enhanced, 585.1 nCPM)
- TP53RK: (cell type enhanced, 227.4 nCPM)
- TP53TG3D: (cell type enriched, 72.1 nCPM)
- TP53TG5: (cell type enriched, 1008.7 nCPM)
- TP73: (group enriched, 78.7 nCPM)
- TPD52L3: (cell type enriched, 1988.1 nCPM)
- TPGS2 (tubulin polyglutamylase complex subunit 2): (cell type enriched, 1756.0 nCPM)
- TPP2: (cell type enriched, 1459.4 nCPM)
- TPPP2: (cell type enriched, 16490.7 nCPM)
- TPRKB: (cell type enhanced, 377.0 nCPM)
- TPTE: (cell type enriched, 16.0 nCPM)
- TPTE2: (cell type enhanced, 134.5 nCPM)
- TPX2: (cell type enhanced, 120.7 nCPM)
- TRABD2A: (cell type enhanced, 609.7 nCPM)
- TRAFD1: (cell type enhanced, 115.7 nCPM)
- TRAIP: (cell type enhanced, 17.5 nCPM)
- TRAM2: (cell type enhanced, 199.4 nCPM)
- TRAPPC12: (cell type enhanced, 351.2 nCPM)
- TRAPPC2B: (cell type enhanced, 22.2 nCPM)
- TRAPPC2L: (cell type enhanced, 631.2 nCPM)
- TRAPPC3: (cell type enhanced, 385.4 nCPM)
- TRAPPC4: (cell type enhanced, 56.7 nCPM)
- TRAPPC5 (trafficking protein particle complex subunit 5): (cell type enhanced, 52.7 nCPM)
- TRAV3: (cell type enhanced, 2.5 nCPM)
- TRAV8-2: (cell type enhanced, 1.5 nCPM)
- TRAV8-6: (cell type enhanced, 2.5 nCPM)
- TRBV10-3: (cell type enriched, 2.5 nCPM)
- TRBV5-6 (T cell receptor beta variable 5-6): (cell type enriched, 1.0 nCPM)
- TRBV6-8 (T cell receptor beta variable 6-8): (cell type enriched, 3.0 nCPM)
- TRBV7-1: (cell type enriched, 17.1 nCPM)
- TRBV7-3: (cell type enriched, 16.4 nCPM)
- TREH: (cell type enhanced, 763.2 nCPM)
- TREML2: (cell type enhanced, 59.9 nCPM)
- TRIM11: (cell type enhanced, 176.2 nCPM)
- TRIM13: (cell type enhanced, 681.6 nCPM)
- TRIM17: (cell type enriched, 351.4 nCPM)
- TRIM28: (cell type enhanced, 300.4 nCPM)
- TRIM36: (cell type enriched, 7747.3 nCPM)
- TRIM37: (cell type enhanced, 193.3 nCPM)
- TRIM42: (cell type enriched, 319.7 nCPM)
- TRIM49: (cell type enriched, 4.1 nCPM)
- TRIM49C: (group enriched, 1.9 nCPM)
- TRIM6: (cell type enhanced, 1.3 nCPM)
- TRIM60: (cell type enhanced, 16.9 nCPM)
- TRIM61: (group enriched, 142.8 nCPM)
- TRIM66: (cell type enhanced, 193.2 nCPM)
- TRIM71: (cell type enhanced, 43.6 nCPM)
- TRIML1: (cell type enriched, 189.9 nCPM)
- TRIML2: (group enriched, 25.6 nCPM)
- TRIP13: (group enriched, 330.5 nCPM)
- TRMT10A: (cell type enhanced, 113.8 nCPM)
- TRMT1L: (cell type enhanced, 166.8 nCPM)
- TRMT2A: (cell type enriched, 351.0 nCPM)
- TRMT5: (cell type enriched, 251.7 nCPM)
- TRMT6: (cell type enhanced, 114.8 nCPM)
- TROAP: (cell type enhanced, 103.5 nCPM)
- TRPT1: (cell type enhanced, 182.0 nCPM)
- TRPV6: (cell type enhanced, 16.0 nCPM)
- TSACC: (cell type enriched, 29125.0 nCPM)
- TSBP1: (cell type enriched, 90.9 nCPM)
- TSC1 (TSC complex subunit 1): (cell type enriched, 764.5 nCPM)
- TSFM: (cell type enhanced, 62.8 nCPM)
- TSGA10 (testis specific 10): (cell type enhanced, 532.7 nCPM)
- TSGA10IP: (group enriched, 89.0 nCPM)
- TSGA13: (cell type enriched, 384.8 nCPM)
- TSHB: (cell type enhanced, 1.9 nCPM)
- TSKS: (cell type enriched, 1393.1 nCPM)
- TSLP: (cell type enhanced, 45.5 nCPM)
- TSN: (cell type enhanced, 224.4 nCPM)
- TSNAXIP1: (group enriched, 286.4 nCPM)
- TSPAN1: (cell type enhanced, 1580.0 nCPM)
- TSPAN16: (cell type enriched, 8553.0 nCPM)
- TSPAN6: (group enriched, 3513.3 nCPM)
- TSPEAR: (group enriched, 51.1 nCPM)
- TSPY10: (cell type enriched, 12.8 nCPM)
- TSPY2: (cell type enriched, 27.3 nCPM)
- TSPY3: (cell type enriched, 6.6 nCPM)
- TSPY8: (cell type enriched, 6.0 nCPM)
- TSPYL5: (cell type enriched, 783.4 nCPM)
- TSPYL6: (cell type enhanced, 29.1 nCPM)
- TSR1 (TSR1 ribosome maturation factor): (cell type enhanced, 116.7 nCPM)
- TSSC4: (cell type enhanced, 294.5 nCPM)
- TSSK1B: (cell type enriched, 9.6 nCPM)
- TSSK2: (cell type enriched, 5700.9 nCPM)
- TSSK3: (cell type enriched, 2410.1 nCPM)
- TSSK4: (cell type enriched, 178.7 nCPM)
- TSSK6: (cell type enriched, 18236.6 nCPM)
- TTC12 (tetratricopeptide repeat domain 12): (cell type enhanced, 304.0 nCPM)
- TTC16: (cell type enriched, 427.3 nCPM)
- TTC21A: (cell type enhanced, 161.3 nCPM)
- TTC23L: (group enriched, 517.6 nCPM)
- TTC29: (group enriched, 823.5 nCPM)
- TTC32: (cell type enhanced, 102.9 nCPM)
- TTC39A: (cell type enriched, 910.8 nCPM)
- TTK: (cell type enhanced, 228.8 nCPM)
- TTLL1: (cell type enhanced, 125.7 nCPM)
- TTLL10: (cell type enriched, 1302.6 nCPM)
- TTLL13 (tubulin tyrosine ligase like 13): (cell type enriched, 5.2 nCPM)
- TTLL2: (cell type enriched, 575.7 nCPM)
- TTLL6: (cell type enriched, 325.4 nCPM)
- TTLL8: (group enriched, 52.8 nCPM)
- TTLL9 (tubulin tyrosine ligase like 9): (group enriched, 146.6 nCPM)
- TUBA3C (tubulin alpha 3c): (cell type enriched, 1926.6 nCPM)
- TUBA3D: (cell type enriched, 922.3 nCPM)
- TUBA3E: (cell type enriched, 822.2 nCPM)
- TUBA4A: (cell type enhanced, 1173.7 nCPM)
- TUBB4B: (cell type enhanced, 4003.9 nCPM)
- TUBB8B: (group enriched, 46.6 nCPM)
- TUBE1: (cell type enhanced, 217.6 nCPM)
- TUBG1: (cell type enriched, 753.9 nCPM)
- TUFM: (cell type enhanced, 1008.2 nCPM)
- TULP2: (cell type enhanced, 373.0 nCPM)
- TUSC1: (cell type enhanced, 294.1 nCPM)
- TUSC2: (cell type enhanced, 584.3 nCPM)
- TWF2: (cell type enhanced, 63.0 nCPM)
- TXLNB: (group enriched, 56.9 nCPM)
- TXNDC2: (cell type enriched, 393.2 nCPM)
- TXNDC8: (cell type enriched, 918.4 nCPM)
- TXNRD3: (cell type enhanced, 115.6 nCPM)
- TYMS: (cell type enhanced, 286.5 nCPM)
- TYSND1: (cell type enriched, 325.2 nCPM)
- TYW2: (cell type enhanced, 36.4 nCPM)
- TZMP1: (cell type enhanced, 422.4 nCPM)
- UBA5: (cell type enhanced, 735.4 nCPM)
- UBA52 (ubiquitin A-52 residue ribosomal protein fusion product 1): (cell type enhanced, 20333.3 nCPM)
- UBAC1: (cell type enhanced, 340.5 nCPM)
- UBALD1: (cell type enhanced, 248.1 nCPM)
- UBB: (cell type enhanced, 5880.7 nCPM)
- UBE2F: (cell type enhanced, 57.2 nCPM)
- UBE2G2: (cell type enhanced, 308.1 nCPM)
- UBE2J1: (cell type enhanced, 2044.0 nCPM)
- UBE2J2: (cell type enriched, 633.3 nCPM)
- UBE2L5: (cell type enriched, 327.9 nCPM)
- UBE2N: (cell type enriched, 13825.1 nCPM)
- UBE2NL: (group enriched, 3.1 nCPM)
- UBE2T: (cell type enhanced, 137.2 nCPM)
- UBE2U: (cell type enriched, 445.5 nCPM)
- UBE2W: (cell type enhanced, 58.8 nCPM)
- UBFD1: (cell type enhanced, 110.8 nCPM)
- UBL4B (ubiquitin like 4B): (cell type enriched, 11618.1 nCPM)
- UBL7: (cell type enriched, 248.1 nCPM)
- UBQLN3: (cell type enriched, 47.1 nCPM)
- UBQLNL (ubiquilin like): (cell type enriched, 6.7 nCPM)
- UBR7: (cell type enriched, 477.5 nCPM)
- UBXN10: (group enriched, 207.2 nCPM)
- UBXN11: (cell type enhanced, 542.7 nCPM)
- UBXN4: (cell type enhanced, 1092.9 nCPM)
- UBXN6: (cell type enriched, 2483.8 nCPM)
- UBXN8: (cell type enhanced, 290.5 nCPM)
- UCHL3: (cell type enhanced, 312.8 nCPM)
- UCP3: (group enriched, 20.2 nCPM)
- UFD1: (cell type enhanced, 386.3 nCPM)
- UFSP2: (cell type enhanced, 263.8 nCPM)
- UGT1A4: (cell type enriched, 4.1 nCPM)
- UGT3A1: (cell type enhanced, 122.6 nCPM)
- UGT3A2: (cell type enhanced, 14.7 nCPM)
- UNC45B: (group enriched, 85.6 nCPM)
- UPF3A: (cell type enhanced, 708.4 nCPM)
- UQCC2: (cell type enriched, 1702.3 nCPM)
- URI1: (cell type enhanced, 625.2 nCPM)
- USE1: (cell type enhanced, 226.0 nCPM)
- USH1G: (cell type enhanced, 41.4 nCPM)
- USP1: (cell type enhanced, 352.0 nCPM)
- USP16: (cell type enhanced, 549.6 nCPM)
- USP2: (cell type enriched, 1912.0 nCPM)
- USP26: (cell type enriched, 19.9 nCPM)
- USP29: (cell type enriched, 6.9 nCPM)
- USP30: (cell type enhanced, 90.5 nCPM)
- USP35: (cell type enriched, 146.2 nCPM)
- USP44: (cell type enriched, 480.9 nCPM)
- USP46: (cell type enhanced, 288.1 nCPM)
- USP5: (cell type enhanced, 100.4 nCPM)
- USP50: (cell type enhanced, 173.4 nCPM)
- USP6: (group enriched, 65.4 nCPM)
- USP7: (cell type enhanced, 332.6 nCPM)
- USPL1: (cell type enhanced, 577.8 nCPM)
- UTF1: (cell type enhanced, 76.6 nCPM)
- UTP18: (cell type enhanced, 268.5 nCPM)
- UTS2B: (group enriched, 23.6 nCPM)
- UTS2R: (cell type enriched, 33.4 nCPM)
- VAC14: (cell type enriched, 607.5 nCPM)
- VANGL1: (cell type enhanced, 83.5 nCPM)
- VARS1: (cell type enriched, 211.4 nCPM)
- VASH1: (cell type enhanced, 141.2 nCPM)
- VASH2: (group enriched, 178.6 nCPM)
- VAX1: (cell type enhanced, 3.1 nCPM)
- VCF1: (cell type enriched, 2602.2 nCPM)
- VCF2: (cell type enhanced, 350.5 nCPM)
- VCX: (cell type enriched, 1124.0 nCPM)
- VCX2: (cell type enriched, 278.3 nCPM)
- VCX3A: (cell type enriched, 305.4 nCPM)
- VCX3B: (cell type enriched, 326.4 nCPM)
- VGLL3: (cell type enhanced, 234.9 nCPM)
- VIP (vasoactive intestinal peptide): (group enriched, 20.5 nCPM)
- VMAC: (group enriched, 8.0 nCPM)
- VN1R2: (cell type enriched, 23.3 nCPM)
- VPS45: (cell type enhanced, 397.0 nCPM)
- VPS51: (cell type enhanced, 374.6 nCPM)
- VPS53: (cell type enhanced, 264.9 nCPM)
- VRK1: (cell type enhanced, 281.9 nCPM)
- VRK3: (cell type enriched, 2917.2 nCPM)
- VRTN: (cell type enhanced, 5.8 nCPM)
- VSTM1: (group enriched, 28.5 nCPM)
- VSTM4: (cell type enhanced, 203.8 nCPM)
- VTI1B: (cell type enhanced, 730.0 nCPM)
- VWA3B: (group enriched, 1801.3 nCPM)
- WASF1 (WASP family member 1): (cell type enriched, 871.4 nCPM)
- WASHC3: (cell type enriched, 2084.7 nCPM)
- WBP11: (cell type enhanced, 278.9 nCPM)
- WBP1L: (cell type enriched, 795.8 nCPM)
- WBP2: (cell type enhanced, 484.7 nCPM)
- WBP2NL: (cell type enriched, 1365.1 nCPM)
- WDHD1: (cell type enhanced, 87.5 nCPM)
- WDR1: (cell type enhanced, 1760.1 nCPM)
- WDR20: (cell type enhanced, 370.8 nCPM)
- WDR24: (cell type enhanced, 76.0 nCPM)
- WDR31: (cell type enhanced, 67.1 nCPM)
- WDR37: (cell type enhanced, 373.2 nCPM)
- WDR38: (group enriched, 175.3 nCPM)
- WDR41 (WD repeat domain 41): (cell type enhanced, 338.2 nCPM)
- WDR45B: (cell type enhanced, 710.5 nCPM)
- WDR46: (cell type enhanced, 72.2 nCPM)
- WDR5: (cell type enhanced, 211.2 nCPM)
- WDR53: (cell type enriched, 389.2 nCPM)
- WDR54: (group enriched, 195.0 nCPM)
- WDR62: (cell type enhanced, 107.3 nCPM)
- WDR64: (cell type enriched, 349.0 nCPM)
- WDR82: (cell type enhanced, 309.5 nCPM)
- WDR83: (cell type enhanced, 113.0 nCPM)
- WDR87: (cell type enriched, 147.1 nCPM)
- WDR88: (cell type enhanced, 64.3 nCPM)
- WDR90: (cell type enhanced, 36.5 nCPM)
- WDR91: (cell type enhanced, 95.2 nCPM)
- WDR93: (group enriched, 137.0 nCPM)
- WFDC11: (group enriched, 97.4 nCPM)
- WFDC3 (WAP four-disulfide core domain 3): (group enriched, 350.6 nCPM)
- WFDC5: (group enriched, 25.1 nCPM)
- WHR1: (cell type enhanced, 22.0 nCPM)
- WHRN: (cell type enhanced, 280.5 nCPM)
- WIPI2: (cell type enhanced, 302.1 nCPM)
- WNT1: (cell type enhanced, 7.5 nCPM)
- WNT2: (group enriched, 58.3 nCPM)
- WNT3: (group enriched, 59.1 nCPM)
- WNT8A: (cell type enhanced, 1.3 nCPM)
- WNT8B: (cell type enhanced, 3.6 nCPM)
- WSCD1: (cell type enhanced, 172.2 nCPM)
- XAGE1A: (cell type enhanced, 2.2 nCPM)
- XAGE1B: (cell type enriched, 2.0 nCPM)
- XAGE5: (cell type enriched, 15.5 nCPM)
- XKR3: (cell type enriched, 168.9 nCPM)
- XPNPEP3: (cell type enhanced, 457.5 nCPM)
- XRCC2: (cell type enhanced, 41.6 nCPM)
- XYLT2: (group enriched, 395.3 nCPM)
- YAE1: (cell type enhanced, 108.9 nCPM)
- YBEY (ybeY metalloendoribonuclease): (cell type enriched, 725.1 nCPM)
- YBX1: (cell type enhanced, 9300.8 nCPM)
- YBX2: (cell type enriched, 126.3 nCPM)
- YEATS4: (cell type enhanced, 360.6 nCPM)
- YIPF2: (cell type enhanced, 279.5 nCPM)
- YJEFN3: (cell type enriched, 977.1 nCPM)
- YOD1 (YOD1 deubiquitinase): (cell type enhanced, 170.9 nCPM)
- YPEL1: (cell type enriched, 1955.4 nCPM)
- YPEL4: (cell type enhanced, 42.3 nCPM)
- YPEL5 (yippee like 5): (cell type enhanced, 930.8 nCPM)
- YWHAE: (cell type enhanced, 238.3 nCPM)
- YWHAZ: (cell type enhanced, 3159.1 nCPM)
- ZAN: (group enriched, 43.5 nCPM)
- ZBBX: (group enriched, 431.4 nCPM)
- ZBED11: (cell type enhanced, 110.0 nCPM)
- ZBED8L: (cell type enhanced, 104.8 nCPM)
- ZBTB26: (cell type enhanced, 104.8 nCPM)
- ZBTB3 (zinc finger and BTB domain containing 3): (cell type enhanced, 17.5 nCPM)
- ZBTB32: (cell type enriched, 211.7 nCPM)
- ZBTB37: (cell type enhanced, 90.7 nCPM)
- ZBTB39: (cell type enhanced, 31.4 nCPM)
- ZBTB45: (cell type enhanced, 32.9 nCPM)
- ZBTB48: (cell type enhanced, 74.9 nCPM)
- ZC2HC1C: (cell type enhanced, 437.9 nCPM)
- ZC3H10: (cell type enhanced, 2.5 nCPM)
- ZC3H11B: (group enriched, 13.2 nCPM)
- ZC3H11C: (cell type enhanced, 19.7 nCPM)
- ZC3H11D: (cell type enriched, 2082.2 nCPM)
- ZC3H14: (cell type enriched, 1426.6 nCPM)
- ZCCHC13: (cell type enriched, 994.0 nCPM)
- ZCCHC17: (cell type enhanced, 343.9 nCPM)
- ZCRB1: (cell type enhanced, 959.6 nCPM)
- ZCWPW1: (cell type enriched, 1351.6 nCPM)
- ZCWPW2: (cell type enhanced, 134.9 nCPM)
- ZDHHC1 (zDHHC palmitoyltransferase 1): (group enriched, 305.8 nCPM)
- ZDHHC19: (cell type enriched, 1490.8 nCPM)
- ZDHHC22: (cell type enhanced, 9.1 nCPM)
- ZDHHC23: (cell type enhanced, 60.6 nCPM)
- ZDHHC3: (cell type enriched, 1958.5 nCPM)
- ZFAND3: (cell type enhanced, 5205.3 nCPM)
- ZFAND4: (cell type enriched, 1225.3 nCPM)
- ZFHX2: (cell type enhanced, 86.2 nCPM)
- ZFP30 (ZFP30 zinc finger protein): (cell type enhanced, 131.1 nCPM)
- ZFP42 (ZFP42 zinc finger protein): (group enriched, 75.1 nCPM)
- ZFP91: (cell type enhanced, 12.5 nCPM)
- ZFR2 (zinc finger RNA binding protein 2): (cell type enhanced, 63.9 nCPM)
- ZFY: (cell type enhanced, 162.3 nCPM)
- ZFYVE1: (cell type enhanced, 181.3 nCPM)
- ZGLP1: (cell type enhanced, 19.0 nCPM)
- ZHX1: (cell type enhanced, 13.8 nCPM)
- ZIC4: (group enriched, 19.2 nCPM)
- ZIM2: (cell type enhanced, 77.3 nCPM)
- ZIM3: (cell type enhanced, 2.1 nCPM)
- ZKSCAN4: (cell type enhanced, 61.0 nCPM)
- ZKSCAN7: (cell type enhanced, 22.4 nCPM)
- ZKSCAN8P1: (cell type enhanced, 7.8 nCPM)
- ZMIZ2: (cell type enhanced, 156.0 nCPM)
- ZMYND10: (group enriched, 1156.1 nCPM)
- ZMYND12: (cell type enriched, 248.9 nCPM)
- ZMYND15: (cell type enriched, 196.6 nCPM)
- ZNF100: (cell type enhanced, 34.4 nCPM)
- ZNF114: (cell type enhanced, 14.0 nCPM)
- ZNF124: (cell type enriched, 1605.5 nCPM)
- ZNF174: (cell type enhanced, 9.6 nCPM)
- ZNF18: (cell type enhanced, 42.4 nCPM)
- ZNF184: (cell type enhanced, 39.5 nCPM)
- ZNF20: (cell type enhanced, 69.0 nCPM)
- ZNF200: (cell type enhanced, 55.1 nCPM)
- ZNF213: (cell type enhanced, 110.0 nCPM)
- ZNF214: (cell type enhanced, 27.6 nCPM)
- ZNF222: (group enriched, 2.4 nCPM)
- ZNF232 (zinc finger protein 232): (cell type enhanced, 39.2 nCPM)
- ZNF233 (zinc finger protein 233): (group enriched, 97.3 nCPM)
- ZNF239: (cell type enhanced, 47.1 nCPM)
- ZNF263: (cell type enhanced, 64.1 nCPM)
- ZNF280B: (group enriched, 33.2 nCPM)
- ZNF280C: (cell type enhanced, 65.3 nCPM)
- ZNF286A: (cell type enhanced, 6.2 nCPM)
- ZNF318: (cell type enhanced, 120.5 nCPM)
- ZNF324B: (cell type enhanced, 10.7 nCPM)
- ZNF345: (cell type enhanced, 261.8 nCPM)
- ZNF385C: (cell type enhanced, 47.4 nCPM)
- ZNF391: (group enriched, 84.7 nCPM)
- ZNF396: (cell type enhanced, 17.8 nCPM)
- ZNF414 (zinc finger protein 414): (group enriched, 150.4 nCPM)
- ZNF415: (cell type enriched, 93.2 nCPM)
- ZNF420: (cell type enhanced, 266.6 nCPM)
- ZNF433: (cell type enriched, 205.4 nCPM)
- ZNF446: (cell type enhanced, 46.3 nCPM)
- ZNF451: (cell type enhanced, 660.7 nCPM)
- ZNF454: (cell type enhanced, 28.9 nCPM)
- ZNF473: (cell type enhanced, 123.4 nCPM)
- ZNF474: (cell type enriched, 588.5 nCPM)
- ZNF475: (cell type enriched, 326.1 nCPM)
- ZNF479: (cell type enriched, 115.3 nCPM)
- ZNF485: (cell type enhanced, 32.5 nCPM)
- ZNF487: (cell type enhanced, 440.5 nCPM)
- ZNF491: (cell type enhanced, 85.2 nCPM)
- ZNF492: (cell type enhanced, 18.6 nCPM)
- ZNF496: (cell type enhanced, 95.7 nCPM)
- ZNF511-PRAP1: (cell type enhanced, 68.3 nCPM)
- ZNF513: (cell type enhanced, 48.8 nCPM)
- ZNF514: (cell type enhanced, 28.6 nCPM)
- ZNF518B: (cell type enhanced, 84.0 nCPM)
- ZNF534: (cell type enhanced, 22.0 nCPM)
- ZNF541: (cell type enhanced, 163.9 nCPM)
- ZNF543: (cell type enhanced, 19.8 nCPM)
- ZNF544: (cell type enhanced, 52.1 nCPM)
- ZNF551: (group enriched, 6.5 nCPM)
- ZNF555 (zinc finger protein 555): (cell type enriched, 114.6 nCPM)
- ZNF560: (group enriched, 85.9 nCPM)
- ZNF563: (cell type enhanced, 183.9 nCPM)
- ZNF567: (cell type enhanced, 177.4 nCPM)
- ZNF569: (cell type enhanced, 201.6 nCPM)
- ZNF57: (cell type enhanced, 87.9 nCPM)
- ZNF570: (cell type enhanced, 67.8 nCPM)
- ZNF573: (cell type enriched, 452.4 nCPM)
- ZNF574: (cell type enriched, 133.2 nCPM)
- ZNF576: (cell type enhanced, 2.6 nCPM)
- ZNF578: (cell type enhanced, 76.7 nCPM)
- ZNF583: (cell type enhanced, 65.7 nCPM)
- ZNF585A: (cell type enhanced, 9.3 nCPM)
- ZNF585B: (cell type enhanced, 15.5 nCPM)
- ZNF587B: (cell type enhanced, 1.5 nCPM)
- ZNF596: (group enriched, 130.6 nCPM)
- ZNF599: (cell type enhanced, 83.9 nCPM)
- ZNF607: (group enriched, 13.1 nCPM)
- ZNF610: (cell type enhanced, 44.0 nCPM)
- ZNF614: (cell type enhanced, 72.7 nCPM)
- ZNF628: (cell type enriched, 212.7 nCPM)
- ZNF646: (cell type enhanced, 38.0 nCPM)
- ZNF648: (cell type enhanced, 1.9 nCPM)
- ZNF653: (cell type enhanced, 5.0 nCPM)
- ZNF660: (cell type enhanced, 3.8 nCPM)
- ZNF662: (cell type enhanced, 8.5 nCPM)
- ZNF664: (cell type enriched, 63.7 nCPM)
- ZNF668: (cell type enriched, 81.4 nCPM)
- ZNF670: (group enriched, 4.8 nCPM)
- ZNF675: (cell type enhanced, 305.8 nCPM)
- ZNF676: (cell type enhanced, 29.5 nCPM)
- ZNF677: (cell type enriched, 783.5 nCPM)
- ZNF679 (zinc finger protein 679): (cell type enriched, 32.0 nCPM)
- ZNF683: (cell type enriched, 640.0 nCPM)
- ZNF688 (zinc finger protein 688): (cell type enriched, 967.3 nCPM)
- ZNF689: (cell type enhanced, 151.7 nCPM)
- ZNF692: (cell type enhanced, 76.3 nCPM)
- ZNF695: (cell type enhanced, 1.1 nCPM)
- ZNF705A: (cell type enriched, 6.0 nCPM)
- ZNF705B: (cell type enriched, 6.0 nCPM)
- ZNF705G: (cell type enriched, 33.8 nCPM)
- ZNF706 (zinc finger protein 706): (cell type enhanced, 1689.0 nCPM)
- ZNF709: (cell type enriched, 28.9 nCPM)
- ZNF716: (cell type enriched, 9.4 nCPM)
- ZNF722: (cell type enriched, 17.0 nCPM)
- ZNF723: (cell type enriched, 58.8 nCPM)
- ZNF724: (cell type enhanced, 10.0 nCPM)
- ZNF728: (cell type enhanced, 20.1 nCPM)
- ZNF729: (cell type enriched, 7.4 nCPM)
- ZNF730: (cell type enhanced, 65.7 nCPM)
- ZNF732: (cell type enhanced, 27.7 nCPM)
- ZNF735: (cell type enriched, 1.8 nCPM)
- ZNF75D: (cell type enhanced, 475.7 nCPM)
- ZNF790: (cell type enhanced, 184.6 nCPM)
- ZNF821: (cell type enhanced, 198.1 nCPM)
- ZNF829: (cell type enriched, 335.9 nCPM)
- ZNF846: (cell type enhanced, 492.4 nCPM)
- ZNF85: (cell type enhanced, 12.4 nCPM)
- ZNF865: (cell type enriched, 155.5 nCPM)
- ZNF879: (cell type enhanced, 14.4 nCPM)
- ZNF892: (cell type enhanced, 35.7 nCPM)
- ZNF91: (cell type enhanced, 677.9 nCPM)
- ZNF99: (cell type enhanced, 48.0 nCPM)
- ZNHIT2: (cell type enriched, 1220.4 nCPM)
- ZNRD2: (cell type enhanced, 188.0 nCPM)
- ZNRF4: (cell type enriched, 840.6 nCPM)
- ZP1: (cell type enriched, 138.5 nCPM)
- ZPBP: (group enriched, 1733.7 nCPM)
- ZPBP2: (cell type enriched, 881.7 nCPM)
- ZPLD1: (cell type enhanced, 70.1 nCPM)
- ZPR1: (cell type enriched, 624.6 nCPM)
- ZSCAN1: (cell type enhanced, 74.0 nCPM)
- ZSCAN10: (cell type enhanced, 1.1 nCPM)
- ZSCAN12: (cell type enhanced, 46.0 nCPM)
- ZSCAN20: (cell type enhanced, 25.9 nCPM)
- ZSCAN29: (cell type enriched, 131.8 nCPM)
- ZSCAN31: (cell type enhanced, 146.7 nCPM)
- ZSCAN5A: (cell type enhanced, 270.8 nCPM)
- ZSCAN5B: (cell type enriched, 8.0 nCPM)
- ZSWIM2: (cell type enriched, 76.2 nCPM)
- ZWILCH: (cell type enriched, 206.2 nCPM)
- ZWINT (ZW10 interacting kinetochore protein): (cell type enhanced, 301.0 nCPM)
- ZYG11A: (group enriched, 37.2 nCPM)
